GO2000179 positive regulation of neural precursor cell proliferation
Mus musculus, miEAA, miRWalk GO mature

microRNAs (4):
- mmu-miR-181a-5p
- mmu-miR-124-3p
- mmu-let-7b-5p
- mmu-miR-425-5p
